Organism: Danio rerio
Source: Alliance of Genome Resources disease annotations
Evidence codes: IEA electronic annotation

Associated genes (1):
- tbc1d24 (TBC1 domain family, member 24): implicated via orthology, IEA based on TBC1D24 (Hsa), Tbc1d24 (Mmu)

Disease: autosomal recessive nonsyndromic deafness 86
An autosomal recessive nonsyndromic deafness that has material basis in mutation in the TBC1D24 gene on chromosome 16p13.
Identifier: DOID:0110532
Synonyms: autosomal recessive deafness 86; AUTOSOMAL RECESSIVE NONSYNDROMIC HEARING LOSS 86; DFNB86
Parent terms: is a autosomal recessive nonsyndromic deafness
